pattern recognition receptor signaling pathway
Homo sapiens, Harmonizome dataset GO Biological Process Annotations 2025

Any series of molecular signals generated as a consequence of a pattern recognition receptor (PRR) binding to one of its physiological ligands. PRRs bind pathogen-associated molecular pattern (PAMPs), structures conserved among microbial species, or damage-associated molecular pattern (DAMPs), endogenous molecules released from damaged cells. (Gene Ontology, GO_0002221)

Link: http://amigo.geneontology.org/amigo/term/GO:0002221
Set type: biological process
Association: gene-biological process associations from curated gene annotations
Measurement: association by literature curation

Genes (66):
- PLCG2 (phospholipase C gamma 2)
- CTSS (cathepsin S)
- MEFV (MEFV innate immunity regulator, pyrin)
- IRF7 (interferon regulatory factor 7)
- STING1 (stimulator of interferon response cGAMP interactor 1)
- NDUFA2 (NADH:ubiquinone oxidoreductase subunit A2)
- LRRC19 (leucine rich repeat containing 19)
- TRAF6 (TNF receptor associated factor 6)
- TRIM25 (tripartite motif containing 25)
- COLEC11 (collectin subfamily member 11)
- CLEC4E (C-type lectin domain family 4 member E)
- IPO5 (importin 5)
- AIM2 (absent in melanoma 2)
- MAP3K7 (mitogen-activated protein kinase kinase kinase 7)
- CASP1 (caspase 1)
- TBK1 (TANK binding kinase 1)
- TLR3 (toll like receptor 3)
- TLR10 (toll like receptor 10)
- RIGI (RNA sensor RIG-I)
- TRAF3IP3 (TRAF3 interacting protein 3)
- IRAK4 (interleukin 1 receptor associated kinase 4)
- SYK (spleen associated tyrosine kinase)
- BECN1 (beclin 1)
- INAVA (innate immunity activator)
- RNF144A (ring finger protein 144A)
- PYCARD (PYD and CARD domain containing)
- NLRP1 (NLR family pyrin domain containing 1)
- IRF3 (interferon regulatory factor 3)
- CLEC7A (C-type lectin domain containing 7A)
- COLEC10 (collectin subfamily member 10)
- IRAK1 (interleukin 1 receptor associated kinase 1)
- TLR9 (toll like receptor 9)
- CGAS (cyclic GMP-AMP synthase)
- MAPKAPK3 (MAPK activated protein kinase 3)
- NAIP (NLR family apoptosis inhibitory protein)
- RPS6KA3 (ribosomal protein S6 kinase A3)
- MBL2 (mannose binding lectin 2)
- LACC1 (laccase domain multifunctional purine nucleosidase 1)
- ALPK1 (alpha kinase 1)
- TLR7 (toll like receptor 7)
- NLRC4 (NLR family CARD domain containing 4)
- NOD1 (nucleotide binding oligomerization domain containing 1)
- MAPKAPK2 (MAPK activated protein kinase 2)
- FCN1 (ficolin 1)
- TICAM1 (TIR domain containing adaptor molecule 1)
- TLR5 (toll like receptor 5)
- TLR1 (toll like receptor 1)
- TIFA (TRAF interacting protein with forkhead associated domain)
- DHX58 (DExH-box helicase 58)
- YWHAE (tyrosine 3-monooxygenase/tryptophan 5-monooxygenase activation protein epsilon)
- TLR6 (toll like receptor 6)
- IFIH1 (interferon induced with helicase C domain 1)
- NLRP3 (NLR family pyrin domain containing 3)
- BCL10 (BCL10 immune signaling adaptor)
- TRAF3 (TNF receptor associated factor 3)
- LBP (lipopolysaccharide binding protein)
- NOD2 (nucleotide binding oligomerization domain containing 2)
- FFAR2 (free fatty acid receptor 2)
- TLR8 (toll like receptor 8)
- DDX3X (DEAD-box helicase 3 X-linked)
- LY96 (lymphocyte antigen 96)
- MAVS (mitochondrial antiviral signaling protein)
- TLR2 (toll like receptor 2)
- TLR4 (toll like receptor 4)
- FCN3 (ficolin 3)
- FCN2 (ficolin 2)
